# PMC5709375-41598 2017 16687 MOESM2 ESM.xlsx-468 ALDH1A3 down-Gene

Organism: Homo sapiens
Source: Enrichr library Rummagene signatures
Set type: gene sets mined from supplementary tables of open-access papers
Resource: https://rummagene.com/

Labelled down (64):
SERPINB7, ELL2, SERPINB5, CLMP, GPR63, AREG, RGS7, UNC5C, RBMS3, SVEP1, POPDC3, EFEMP1, ACSS3, COL5A2, IL13RA2, DNER, B4GALT6, FSCN1, SLC2A3, CAVIN2, GULP1, TP63, NCOA7, ABCG2, EPS8,
FST, FOSL1, P3H2, SLC2A14, LYPD1, BICC1, THBS1, L1CAM, SERPINE2, CTNNAL1, DKK1, POPDC1, OR2AJ1, HACD1, ZDBF2, CDH2, GNG11, CAV1, HAS2, EREG, IL7R, SLITRK6, TNFSF18, SLC16A1, OR5A2,
GDF15, PMP22, DHRS9, FLRT3, PDE1C, HDGFL3, FGF2, NUAK1, CPPED1, PCDH18, CLIP4, FAP, SEMA3A, CPED1

Study: PMC5709375
